# end stage renal disease

Organism: Saccharomyces cerevisiae S288C
Source: Alliance of Genome Resources disease annotations
Evidence codes: IEA electronic annotation

A chronic kidney disease is characterized by non-functioning kidneys, as the final stage in chronic kidney disease.

Associated genes (36):
- TOR1 (phosphatidylinositol kinase-related protein kinase TOR1): implicated via orthology, IEA based on Mtor (Rno)
- NSG2 (Nsg2p): marker via orthology, IEA based on Insig2 (Rno)
- GLO1 (lactoylglutathione lyase GLO1): implicated via orthology, IEA based on GLO1 (Hsa)
- MYO1 (myosin 1): implicated via orthology, IEA based on MYH9 (Hsa)
- PAH1 (phosphatidate phosphatase PAH1): marker via orthology, IEA based on Lpin1 (Rno)
- BPT1 (ATP-binding cassette bilirubin transporter BPT1): marker via orthology, IEA based on Abcc3 (Rno) | implicated via orthology, IEA based on Abcc2 (Rno)
- TYE7 (Tye7p): marker via orthology, IEA based on Srebf2 (Rno)
- ARE2 (sterol acyltransferase): implicated via orthology, IEA based on Soat2 (Rno)
- ERG10 (acetyl-CoA C-acetyltransferase): marker via orthology, IEA based on Acat1 (Rno)
- AIM14 (putative metalloreductase): marker via orthology, IEA based on Cybb (Rno)
- VPS30 (beclin 1): marker via orthology, IEA based on Becn1 (Rno)
- IZH3 (Izh3p): marker via orthology, IEA based on Adipor1 (Rno), Adipor2 (Rno)
- NOG1 (putative GTPase NOG1): implicated via orthology, IEA based on Gtpbp4 (Rno)
- YLR001C (uncharacterized protein): marker via orthology, IEA based on Postn (Rno)
- TOR2 (phosphatidylinositol kinase-related protein kinase TOR2): implicated via orthology, IEA based on Mtor (Rno)
- IZH2 (PAQR-type receptor): marker via orthology, IEA based on Adipor1 (Rno)
- NSG1 (Nsg1p): marker via orthology, IEA based on Insig2 (Rno)
- FRE5 (putative ferric-chelate reductase): marker via orthology, IEA based on Cybb (Rno)
- STE6 (ATP-binding cassette a-factor transporter STE6): implicated via orthology, IEA based on Abcb1b (Rno)
- NPP1 (nucleotide diphosphatase/phosphodiesterase NPP1): implicated via orthology, IEA based on ENPP1 (Hsa)
- MET13 (methylenetetrahydrofolate reductase (NAD(P)H) MET13): implicated via orthology, IEA based on MTHFR (Hsa)
- ARE1 (sterol acyltransferase): implicated via orthology, IEA based on Soat2 (Rno)
- GLR1 (glutathione-disulfide reductase GLR1): marker via orthology, IEA based on GSR (Hsa)
- CTA1 (catalase A): marker via orthology, IEA based on Cat (Rno)
- LRO1 (phospholipid:diacylglycerol acyltransferase): implicated via orthology, IEA based on Lcat (Rno)
- HMG2 (hydroxymethylglutaryl-CoA reductase (NADPH) HMG2): implicated via orthology, IEA based on Hmgcr (Rno)
- CAR1 (arginase): marker via orthology, IEA based on Arg2 (Rno)
- HMG1 (hydroxymethylglutaryl-CoA reductase (NADPH) HMG1): implicated via orthology, IEA based on Hmgcr (Rno)
- CTT1 (catalase T): marker via orthology, IEA based on Cat (Rno)
- IZH1 (PAQR-type receptor): marker via orthology, IEA based on Adipor1 (Rno), Adipor2 (Rno)
- NPP2 (nucleotide diphosphatase/phosphodiesterase NPP2): implicated via orthology, IEA based on ENPP1 (Hsa)
- YCF1 (ATP-binding cassette glutathione S-conjugate transporter YCF1): marker via orthology, IEA based on Abcc3 (Rno) | implicated via orthology, IEA based on Abcc2 (Rno)
- GTT2 (glutathione transferase GTT2): implicated via orthology, IEA based on GSTT1 (Hsa)
- FRE8 (putative ferric-chelate reductase): marker via orthology, IEA based on Cybb (Rno)
- MET12 (methylenetetrahydrofolate reductase (NAD(P)H) MET12): implicated via orthology, IEA based on MTHFR (Hsa)
- HMS1 (Hms1p): marker via orthology, IEA based on Srebf2 (Rno)

Identifier: DOID:783
Synonyms: chronic kidney failure; end stage kidney disease; end stage renal failure; ESRD; STAGE 5 CHRONIC KIDNEY DISEASE
Parent terms: is a chronic kidney disease
